GO term: UFM1 ligase activity
Species: Drosophila melanogaster
Database: Gene Ontology annotations
Description: Catalysis of the transfer of UFM1 to a substrate protein via the reaction X-UFM1 + S = X + S-UFM1, where X is either an E2 or E3 enzyme, the X-UFM1 linkage is a thioester bond, and the S-UFM1 linkage is an isopeptide bond between the C-terminal amino acid of UFM1 and the epsilon-amino group of lysine residues in the substrate.
Identifier: GO:0061666
Parent terms: is a ubiquitin-like protein ligase activity; is a UFM1 transferase activity
Aspect: molecular function
Evidence codes: IEA electronic annotation; IMP mutant phenotype; ISS sequence or structural similarity

Genes annotated directly (1):
- Ufl1 (UFM1 specific ligase 1): enables, IMP (part of protein ufmylation; occurs in cytosol; has input Atg9) PMID:37086384; IEA; ISS
